Aristolochic acid CTD 00000005
Homo sapiens, Enrichr library DSigDB

Set type: genes related to a drug: targets, kinase assay hits, perturbation signatures and literature links
Resource: http://tanlab.ucdenver.edu/DSigDB/DSigDBv1.0/

Genes (26):
- SLC22A6 (solute carrier family 22 member 6)
- ACTA2 (actin alpha 2, smooth muscle)
- CYP1A2 (cytochrome P450 family 1 subfamily A member 2)
- MAPT (microtubule associated protein tau)
- CDH1 (cadherin 1)
- SMAD5 (SMAD family member 5)
- VEGFA (vascular endothelial growth factor A)
- NFE2L2 (NFE2 like bZIP transcription factor 2)
- BMP7 (bone morphogenetic protein 7)
- SMAD1 (SMAD family member 1)
- MAPK3 (mitogen-activated protein kinase 3)
- SMAD9 (SMAD family member 9)
- XBP1 (X-box binding protein 1)
- EPAS1 (endothelial PAS domain protein 1)
- SENP8 (SUMO peptidase family member, NEDD8 specific)
- IL1B (interleukin 1 beta)
- MAPK1 (mitogen-activated protein kinase 1)
- SLC22A11 (solute carrier family 22 member 11)
- SLC22A8 (solute carrier family 22 member 8)
- GREM1 (gremlin 1, DAN family BMP antagonist)
- CASP3 (caspase 3)
- CYP1A1 (cytochrome P450 family 1 subfamily A member 1)
- EIF2S1 (eukaryotic translation initiation factor 2 subunit alpha)
- TDP1 (tyrosyl-DNA phosphodiesterase 1)
- DDIT3 (DNA damage inducible transcript 3)
- HSPA5 (heat shock protein family A (Hsp70) member 5)
